Quinidine
Homo sapiens, Harmonizome dataset HMDB Metabolites of Enzymes

A cinchona alkaloid consisting of cinchonine with the hydrogen at the 6-position of the quinoline ring substituted by methoxy. (Chemical Entities of Biological Interest Ontology, CHEBI_28593)

Link: http://www.hmdb.ca/metabolites/HMDB15044
Set type: metabolite
Association: protein-metabolite associations by manual literature curation
Measurement: association by literature curation

Genes (21):
- KCNK1 (potassium two pore domain channel subfamily K member 1)
- KCNH2 (potassium voltage-gated channel subfamily H member 2)
- SCN5A (sodium voltage-gated channel alpha subunit 5)
- CYP2B6 (cytochrome P450 family 2 subfamily B member 6)
- SLC22A4 (solute carrier family 22 member 4)
- ABCC2 (ATP binding cassette subfamily C member 2)
- SLCO1A2 (solute carrier organic anion transporter family member 1A2)
- CYP2D6 (cytochrome P450 family 2 subfamily D member 6 (gene/pseudogene))
- ABCB11 (ATP binding cassette subfamily B member 11)
- ABCB1 (ATP binding cassette subfamily B member 1)
- CYP1A1 (cytochrome P450 family 1 subfamily A member 1)
- CYP1A2 (cytochrome P450 family 1 subfamily A member 2)
- SLC22A2 (solute carrier family 22 member 2)
- CYP2C8 (cytochrome P450 family 2 subfamily C member 8)
- SLC22A5 (solute carrier family 22 member 5)
- CYP2C9 (cytochrome P450 family 2 subfamily C member 9)
- CYP2E1 (cytochrome P450 family 2 subfamily E member 1)
- CYP3A4 (cytochrome P450 family 3 subfamily A member 4)
- CYP3A7 (cytochrome P450 family 3 subfamily A member 7)
- SLCO1B1 (solute carrier organic anion transporter family member 1B1)
- SLC22A1 (solute carrier family 22 member 1)
